Gene set: Rocky mountain spotted fever
Species: Homo sapiens
Database: Enrichr library Rare Diseases AutoRIF ARCHS4 Predictions
Set type: genes associated with a disease
Resource: https://amp.pharm.mssm.edu/geneshot/

Genes (200):
ABCD1, ACOD1, ACP5, ACSL1, ADA2, ADGRE2, ADORA2A, AMPD3, AP5B1, APOL3, AQP9, ARAP1, ARHGAP31, BCL2A1, BCL3, C1QA, C1QC, C3AR1, C5AR1, CAPG, CCL3L3, CCR1, CCR5, CCRL2, CD14,
CD163, CD274, CD4, CD40, CD68, CD86, CEBPB, CH507-9B2.1, CHST11, CLCF1, CMKLR1, CREG1, CSF1R, CTSA, CTSB, CTSD, CTSL, CTSS, CTSZ, CXCL16, CXCL3, CXCL8, DHX58, DRAM1, DUSP5,
EHD1, ELF4, ELL, EMILIN2, FCER1G, FCGRT, FLVCR2, FOLR2, FOSL2, FPR3, FTL, FURIN, GAA, GBP1, GBP2, GM2A, GPR132, GPR84, GRAMD1A, GRN, HCK, HELZ2, ICAM1, IER3, IFI30,
IFIH1, IFNGR2, IL10, IL10RA, IL15RA, IL1B, IL1RN, IL27, INSIG1, IRAK2, IRF1, IRF5, ITGAX, KMO, LACTB, LAMP1, LAP3, LAPTM5, LCP2, LGALS9, LGMN, LILRB1, LILRB2, LILRB3, LILRB4,
LILRB5, LITAF, LYN, MAN2B1, MAP2K3, MAPKAPK2, METRNL, MGAT1, MMP19, MMP9, MOB3C, MSC, MX2, MYO9B, NCF2, NEURL3, NFKB1, NFKB2, NFKBIE, NINJ1, NIPAL4, NOD2, NPC2, NPL, OASL,
OGFR, OSCAR, PARP12, PFKFB3, PIK3AP1, PIK3R5, PILRA, PIM3, PLA2G7, PLAUR, PLEKHO2, PPIF, PPP1R18, PRKCD, PSAP, PTPN1, RAB20, RAB7B, RAPGEF1, RELB, RHOG, RIPK1, RNASE1, RNF19B, RSAD2,
SBNO2, SERPINB2, SIGLEC1, SIGLEC9, SIRPA, SLAMF1, SLAMF7, SLC15A3, SLC2A6, SLC43A2, SLC43A3, SOCS1, SOCS3, SOD2, SPHK1, SPI1, SPSB1, SQOR, SRC, STAB1, STAT5A, STK40, STX11, SUSD6, TAP1,
TCIRG1, TICAM1, TLR2, TLR8, TMBIM1, TMEM127, TNF, TNFAIP2, TNFAIP8, TNFRSF14, TNFRSF1B, TNIP1, TOM1, TRAF1, TRIM25, TRIP10, TYMP, TYROBP, UNC93B1, USP12, VASP, VAV1, VSIG4, ZC3H12A, ZNFX1
